Gene list: SNU410
Species: Homo sapiens
Database: Harmonizome dataset CCLE Cell Line Gene Expression Profiles
Description: cell line derived from pancreas (Cancer Cell Line Encyclopedia)
Set type: cell line
Association: gene-cell line associations by differential expression of gene across cell lines
Measurement: gene expression by microarray

High expression (172):
OASL, OSBPL3, SPAG9, ZC3HAV1, ZNFX1, NUDCD3, RIGI, CALHM2, IFIT3, IFIT2, LOC286083, ZNF12, COX19, TYSND1, CALHM3, DDX60, ESYT2, ZFAND2A, RAC1, ZDHHC4, MICALL2, PRR15, SEPTIN7, GCC1, NFE2L3,
PLXNA2, DDI1, GRB10, PPP6R2, LRRC3, ADAP1, FBXO39, KBTBD2, ZMAT2, STX4, B4GALT5, THNSL2, ABCA1, CSNK1A1, ASIP, GNA12, PLP2, PHLDB2, ZNF90, TMEM248, F10, ZNHIT1, HYI, RHEBL1, UHMK1,
LDLR, DEDD2, TMEM245, POU5F2, ZNF585A, KLF4, NT5C1A, SLC2A13, TRIM8, RUFY1, STAG3L4, GET4, RANGAP1, TBC1D2, WIPI2, HMMR, NUB1, LOC286190, SPTAN1, POLR1F, CAPSL, MEGF8, FBXL9P, SCRN1, RNF216,
LARP1, ITPR3, LINC02905, CALML6, COA1, AP5Z1, ZMIZ2, UFD1, ARAF, PTGDS, ESS2, TECRL, RSAD2, PRSS36, TTC1, PODXL, CX3CL1, SLC38A6, ATXN7L1, FBXL18, DDX56, LRRC74A, C22orf46P, GGN, DHX58,
WNT3, ZNF461, KAT6A, ANLN, PCDHGB5, IL7R, DGCR5, MUC12, NCAPG2, ARHGAP23, GPR17, KCNJ14, TAX1BP1, ST7-AS2, TXNRD2, CREB3L3, SH3RF3, LY6E, STAMBP, SAP30L, CIT, ARSA, CDC42EP4, FLJ32255, PMAIP1,
GPKOW, ACO2, ZNF81, GFPT2, KCTD2, ITLN1, MPL, TAF7, EPHB4, HERPUD2, FOXK1, LINC01549, LOC100505609, CIMIP2B, IL15RA, RPS6KC1, PAK4, CDK13, STING1, BRAT1, FGF2, ACTN4, ASAP2, PLAAT4, CARD11,
ERCC2, ZNF629, HERC6, KPNA1, DPY19L2P3, SPMAP1, FLNB, LMF2, SLU7, SLC25A1, MRPL40, SNTA1, FCHSD1, MPRIP, SAR1A, PTPRR, ISG15, BCL2L1, ZNF747, AOPEP, TANGO2, PHF1

Low expression (146):
- GOLGA4 (golgin A4)
- NELFA (negative elongation factor complex member A)
- NOL12 (nucleolar protein 12)
- LRRFIP2 (LRR binding FLII interacting protein 2)
- UBE2K (ubiquitin conjugating enzyme E2 K)
- LDHAL6A (lactate dehydrogenase A like 6A)
- CNPY1 (canopy FGF signaling regulator 1)
- PDS5A (PDS5 cohesin associated factor A)
- DHX15 (DEAH-box helicase 15)
- SLAIN2 (SLAIN family member 2)
- MED28 (mediator complex subunit 28)
- DCAF16 (DDB1 and CUL4 associated factor 16)
- SALL3 (spalt like transcription factor 3)
- SLC6A16 (solute carrier family 6 member 16)
- PLA2G12A (phospholipase A2 group XIIA)
- MAEA (macrophage erythroblast attacher, E3 ubiquitin ligase)
- NARS1 (asparaginyl-tRNA synthetase 1)
- EIF3L (eukaryotic translation initiation factor 3 subunit L)
- GUF1 (GTP binding elongation factor GUF1)
- TXN2 (thioredoxin 2)
- KHDC3L (KH domain containing 3 like, subcortical maternal complex member)
- GLDC (glycine decarboxylase)
- PRR14L (proline rich 14 like)
- CLCN1 (chloride voltage-gated channel 1)
- PISD (phosphatidylserine decarboxylase)
- HTT (huntingtin)
- PYDC1 (pyrin domain containing 1)
- SLBP (stem-loop histone mRNA binding protein)
- TIMM21 (translocase of inner mitochondrial membrane 21)
- TMEM18 (transmembrane protein 18)
- CPLX2 (complexin 2)
- ATP5ME (ATP synthase membrane subunit e)
- SGSM3 (small G protein signaling modulator 3)
- OCIAD1 (OCIA domain containing 1)
- POLN (DNA polymerase nu)
- LRPAP1 (LDL receptor related protein associated protein 1)
- PHOX2B (paired like homeobox 2B)
- CATSPERB (catsper channel auxiliary subunit beta)
- CRIPAK
- ANAPC4 (anaphase promoting complex subunit 4)
- SRSF11 (serine and arginine rich splicing factor 11)
- LIN28B (lin-28 RNA binding posttranscriptional regulator B)
- SCNN1B (sodium channel epithelial 1 subunit beta)
- SLC12A5 (solute carrier family 12 member 5)
- RTCB (RNA 2',3'-cyclic phosphate and 5'-OH ligase)
- TBC1D14 (TBC1 domain family member 14)
- BLOC1S4 (biogenesis of lysosomal organelles complex 1 subunit 4)
- PSAT1 (phosphoserine aminotransferase 1)
- COMMD8 (COMM domain containing 8)
- SLC25A17 (solute carrier family 25 member 17)
- CLPX (caseinolytic mitochondrial matrix peptidase chaperone subunit X)
- FASTKD5 (FASTK mitochondrial RNA regulator 5)
- ATPAF2 (ATP synthase mitochondrial F1 complex assembly factor 2)
- HMGXB4 (HMG-box containing 4)
- TAPT1 (transmembrane anterior posterior transformation 1)
- USP49 (ubiquitin specific peptidase 49)
- RBX1 (ring-box 1)
- GAK (cyclin G associated kinase)
- LOC100505570
- HDIP1 (HDAC and MIER1 interacting protein 1)
- CDH26 (cadherin 26)
- MRFAP1 (Morf4 family associated protein 1)
- HAUS1 (HAUS augmin like complex subunit 1)
- ZNF366 (zinc finger protein 366)
- PACRGL (parkin coregulated like)
- WNT1 (Wnt family member 1)
- NOP14 (NOP14 nucleolar protein)
- PGBD2 (piggyBac transposable element derived 2)
- MPPED1 (metallophosphoesterase domain containing 1)
- UVSSA (UV stimulated scaffold protein A)
- IVNS1ABP (influenza virus NS1A binding protein)
- PCDH19 (protocadherin 19)
- TRMT44 (tRNA methyltransferase 44 homolog)
- HCRTR2 (hypocretin receptor 2)
- N4BP2 (NEDD4 binding protein 2)
- STIM2 (stromal interaction molecule 2)
- KRT35 (keratin 35)
- MATCAP1 (microtubule associated tyrosine carboxypeptidase 1)
- TMEM33 (transmembrane protein 33)
- LIAS (lipoic acid synthetase)
- BKGD (beta-keto-L-gulonate decarboxylase)
- RPL5 (ribosomal protein L5)
- NOXO1 (NADPH oxidase organizer 1)
- TXNL4A (thioredoxin like 4A)
- SLC30A9 (solute carrier family 30 member 9)
- LINC00314 (long independently transcribed non-coding RNA 314)
- FAM227B (family with sequence similarity 227 member B)
- CHIA (chitinase acidic)
- JAKMIP2 (janus kinase and microtubule interacting protein 2)
- INTS6-AS1 (INTS6 antisense RNA 1)
- KDM4C (lysine demethylase 4C)
- TCF15 (transcription factor 15)
- TAS2R38 (taste 2 receptor member 38)
- ENOPH1 (enolase-phosphatase 1)
- STX18 (syntaxin 18)
- NCR3 (natural cytotoxicity triggering receptor 3)
- PI4K2B (phosphatidylinositol 4-kinase type 2 beta)
- ITIH5 (inter-alpha-trypsin inhibitor heavy chain 5)
- BOD1L1 (biorientation of chromosomes in cell division 1 like 1)
- C6orf118 (chromosome 6 open reading frame 118)
- LETM1 (leucine zipper and EF-hand containing transmembrane protein 1)
- GMDS (GDP-mannose 4,6-dehydratase)
- RBMXL1 (RBMX like 1)
- CTBP1 (C-terminal binding protein 1)
- ARB2A (ARB2 cotranscriptional regulator A)
- ACER1 (alkaline ceramidase 1)
- CDH24 (cadherin 24)
- CSNK2A1 (casein kinase 2 alpha 1)
- CTAGE11P (CTAGE family member 11, pseudogene)
- USP7 (ubiquitin specific peptidase 7)
- C16orf46 (chromosome 16 open reading frame 46)
- DRG1 (developmentally regulated GTP binding protein 1)
- CBLN1 (cerebellin 1 precursor)
- ENO3 (enolase 3)
- POLR2F (RNA polymerase II, I and III subunit F)
- TSLIG3B (tRNA splicing ligase complex subunit 3B)
- TTYH1 (tweety family member 1)
- KYAT3 (kynurenine aminotransferase 3)
- GALNT1 (polypeptide N-acetylgalactosaminyltransferase 1)
- DCPH1 (damage control phosphatase 1)
- PIAS2 (protein inhibitor of activated STAT 2)
- OTUB1 (OTU deubiquitinase, ubiquitin aldehyde binding 1)
- SPINK13 (serine peptidase inhibitor Kazal type 13)
- CSDE1 (cold shock domain containing E1)
- GFRA2 (GDNF family receptor alpha 2)
- NF2 (NF2, moesin-ezrin-radixin like (MERLIN) tumor suppressor)
- FIP1L1 (factor interacting with PAPOLA and CPSF1)
- ATP5F1A (ATP synthase F1 subunit alpha)
- SLC39A6 (solute carrier family 39 member 6)
- SOBP (sine oculis binding protein homolog)
- ADSL (adenylosuccinate lyase)
- CHML (CHM like Rab escort protein)
- RPF1 (ribosome production factor 1 homolog)
- GTPBP8 (GTP binding protein 8)
- SENP8 (SUMO peptidase family member, NEDD8 specific)
- RPRD1A (regulation of nuclear pre-mRNA domain containing 1A)
- CCDC177 (coiled-coil domain containing 177)
- RAB28 (RAB28, member RAS oncogene family)
- SZT2 (SZT2 subunit of KICSTOR complex)
- SPPL2A (signal peptide peptidase like 2A)
- VRTN (vertebrae development associated)
- UPK3A (uroplakin 3A)
- NFXL1 (nuclear transcription factor, X-box binding like 1)
- MRPL19 (mitochondrial ribosomal protein L19)
- ANKRD54 (ankyrin repeat domain 54)
- UNC80 (unc-80 subunit of NALCN channel complex)
